Set: atrioventricular valve morphogenesis (GO:0003181)
Species: Danio rerio
Database: FishEnrichr library GO Biological Process GeneRIF
Set type: genes linked to the term through PubMed papers that mention both

Genes (11):
192346 ahr2 bmp4 cemip2 chsy1 dchs1b fbn3 hdac5 klf2a klf4 pkd2
